SMARCA4-23332759-OLIGODENDROCYTES-MOUSE
Mus musculus (genes given as human orthologs), Harmonizome dataset ChEA Transcription Factor Binding Site Profiles

Study: PMID:23332759
Set type: transcription factor binding site profile
Association: gene-transcription factor binding site profile associations from low-throughput or high-throughput transcription factor functional studies
Measurement: association by data aggregation

Genes (2163):
DIS3L, NINJ1, TMEM212, ERICH6, EMILIN3, EGLN3, MIR204, AKAP11, SLC4A3, MYOZ2, PACRG, RAB28, DCN, TMOD2, TMEM168, NEK11, ENPP5, GPR63, TLE4, F3, POLR3B, AHR, SPRY1, IRF2, PBX3,
DDO, MON1B, MITF, FGFBP1, SLC25A17, SLC10A2, THUMPD3, PDGFC, DUSP16, COL4A1, RIPK2, CDH6, GFRA2, DPYSL3, AOAH, IRX4, RRAGC, EEF1A1, NTSR1, DOCK8, CADPS, ELMO1, MIR202, MYO18A, RHCG,
NCOA4, OXCT1, ATOH8, HOOK1, SSPOP, R3HDM1, HARBI1, IRX6, TBX20, IRS1, CTIF, PKIA, MYL12B, ITPR2, RERE, ASAP1, MED13, RCBTB2, IFT70A, ELOVL5, TARS3, KCNG1, DISP1, DDX51, TICAM2,
RPE65, SPACA1, FAM13A, RXYLT1, B3GAT1, ADAR, NEMF, CD8A, ST6GAL1, NMUR2, BLOC1S5, PPP4R2, RELT, DCDC2C, BBOX1, CDH2, ATG4C, SEPTIN8, NUMB, EFEMP1, SGMS2, PAPSS1, SGCD, PDE8B, SMARCA5,
PRR5L, IMP4, FRS2, SEMA5A, TANK, FZD2, ABCC5, CYP24A1, FERMT2, FEN1, SLC24A3, MDM4, FOXB2, COMMD10, CNOT4, SPATA13, MDM2, CYYR1, TRPS1, GALR1, NEK7, MAP3K1, TRIB2, NRIP1, MLLT3,
PIAS1, ATPSCKMT, SPP2, KCNJ5, POU1F1, NECTIN3, NCAM2, NDUFB4, OSTF1, GATM, FZD1, OLA1, PPP2R2D, TIFA, SEMA3C, OXGR1, SDR16C5, RAP1GDS1, SAE1, NUAK1, IL20RB, ALCAM, CBX5, MYC, SNX1,
CINP, DSTYK, BMP8A, STX6, OPN5, FYN, GPM6B, PTPRG, KCND3, HSPA4L, PHYHIPL, SYNPO2, CERK, SPRY2, DAB2, ASCC1, APP, PFDN1, ACYP2, KCNE2, SPRY3, GNL3, NR2F2, SAMD4A, SLC26A5,
GCA, HS3ST1, AFG2B, GDPD1, PCGF3, SH3TC1, DDX6, GRAMD2B, NRBF2, SNRPD1, ITPK1, MMP7, SAG, DNAJC27, PAK5, MAP4K4, PHF20, KAT6A, PAFAH1B2, DYRK1A, SCMH1, RAPGEF2, CFAP20, DDX59, GADD45A,
ACSS3, CSPG4, APBB1, GRM5, NUDT4, RNF144A, SELENOP, TTR, MTMR6, P2RY1, HTT, PDHA2, PEX2, TBX3, SLC1A1, LGALS12, OPCML, FNBP1, APH1B, CLDN22, BUB3, CNTNAP4, SRSF4, CLEC3A, CNTN1,
SLC41A2, KCNK2, ART1, AGPAT4, CYRIA, MC2R, GGH, B3GALNT2, PALM2AKAP2, DCAF10, PIK3AP1, BMAL2, ACTBL2, NPPB, GPR85, TERF2IP, RNF144B, DGUOK, FAM110B, ASNS, TACC1, NTAN1, LYST, SOS1, ST3GAL3,
TSEN15, AVPR1A, QKI, SUCLG2, COBL, SATB1, CXCL11, SELENOT, CTLA4, CUEDC1, CX3CR1, PTPRZ1, SLFNL1, SORCS3, FLVCR2, CELF2, PTPRK, DHCR7, MIR30D, REEP3, HERC2, RAB3C, HIF1A, CHN2, PAX1,
BTBD3, CALCRL, STARD13, LZTS1, GNS, TRIML2, PIAS2, ITGB8, SNX15, ENO1, KIF20B, RELN, SCFD2, ERCC8, FANK1, PLCB1, SAMD4B, TBC1D5, IGSF11, NUP160, CDK4, CACNG3, PFKM, PLCB4, SDC3,
BTBD16, SH2D4A, TCF7L2, NOTCH2, GPR37, MIR190A, RAB3IP, TRIM44, KIF3C, MAP3K13, SEMA6D, HSPB1, DAP, SRGAP1, HABP2, MEIS1, AZGP1, AZI2, RIT2, INSC, DUSP4, CLDN11, TAS2R1, SNX7, ABCA5,
TMSB10, ADAMTS9, ABR, DYM, PNP, SGMS1, ETV6, THNSL1, RTTN, RETREG1, TRUB1, FRMD8, FSHR, PANX1, ADORA1, KCTD9, TRIM43, KLHL1, ARID4A, ASRGL1, TM2D1, MARCHF11, NCALD, PTPRJ, CDH19,
GRIK1, OLIG1, PRICKLE2, CHRNA7, NIBAN1, SLC30A9, NR1I2, BCKDHB, HAO1, LMO7, TMPRSS7, KIF9, PHF11, RAB7A, NF2, GBX2, GABRG1, ABTB2, HSPA4, TPPP, SLC1A3, CYP7B1, AKTIP, TLR3, KLHL25,
MIR875, STRN3, TAF2, LRRTM3, MOCS1, DCUN1D4, ARSJ, TRMT10B, SLC29A3, ANGPT1, AXIN2, SCHIP1, DTWD2, ADCY5, HNF1A, PDCL3, EIF2B2, PMM2, PLIN2, B3GALT1, NEFL, PMFBP1, ANO6, RPS29, MIR30B,
PDE4D, NPAS1, ARHGAP10, KCNA6, LARP6, FYB1, RP9, PICALM, SOX10, IL18BP, SARS1, OMA1, OTUD7B, ANXA1, TCP11L1, ID4, BTBD9, KMT5B, BBX, NEIL3, THRSP, ETNK1, ETF1, BTLA, ELOVL6,
GATAD2B, APOB, CPN1, OSMR, KPNA1, MGAT4A, ATP6V1E2, APBA1, SLF1, TMX1, NEDD1, RAP2A, APBA2, PFKFB3, FARP1, FBXO32, NAA35, THRB, SHISA6, FSTL4, TEAD1, NDUFV2, GIPC2, NKAIN3, KRR1,
TRPC4, BHLHE40, SH3BP4, FAIM, SYNPR, KCNJ2, DPP10, CFL1, TMEM132B, DOCK6, PPIC, TRIT1, SARNP, RPA1, BTBD7, ATP6V1G3, CADM3, RTN4, MRPS27, NRXN3, GRID2, PIK3CA, NHLRC1, OLFM3, BNIP2,
TET1, CRADD, GDF6, ROR1, GRIA2, NTRK2, PLPPR1, FAM135A, NEURL1B, PLPPR5, PLXDC1, FYTTD1, SLC25A1, CHD6, PHLPP1, FBXO33, TMEM38B, NRP2, CGNL1, GBA3, NFIB, SLC30A5, CA8, LIFR, S100A16,
NMBR, RFX7, SH3RF1, PTP4A1, TAS2R60, LDB2, GAP43, DYNLT5, GABRB1, CMTM7, ASH1L, DNAJC7, GAD2, ADAMTS3, RFK, NPDC1, GATA3, FZD4, ACO2, SLC4A7, STK11IP, ATP6AP1L, PTPRT, KCNV1, PRKCZ,
C1QTNF9, OMG, PDGFRL, MARCKSL1, LTBP1, SLC39A8, PMPCB, GPT2, TRH, NEDD4, PPP2R5E, AKAP12, GPR37L1, HRH1, ADGRL2, TLE1, PPA1, CASTOR2, SLC38A6, TNNT2, CCDC85A, PPP2R2B, RAI14, TRIB1, CCKAR,
SOD2, SPATS2L, SNX30, C6, KHDRBS3, KAT7, CDH20, CBY2, PTMA, SLC38A9, RDX, CBLB, TPRG1, CHCHD6, DUSP10, INVS, CPVL, ATXN10, PGR, KLHL7, IFT25, POU3F2, NAV2, TAFA5, MRPL46,
GRHL2, SIM2, FOLH1, RECK, IRX5, SNCA, SEC61G, SERTAD2, ADGRF5, MME, CNTNAP5, PAXIP1, OGA, ITGAL, SCN2A, DAAM1, SLC38A1, CLEC9A, PRELID3A, B3GALT2, SEM1, ANO4, SLCO3A1, PSMD7, TRIM52,
LMCD1, DCDC1, ATOH1, REV3L, FMO9P, BCAS2, FLRT3, BZW1, FASTKD3, MAN1A2, JAG1, ERBB4, TGDS, TRANK1, CDK14, CTRB1, PLXND1, NDUFC2, MAN2A1, CNTN4, ADCK1, NRXN1, MRPS23, GULP1, FANCC,
PIWIL1, PPAT, CAMK2D, GNG10, EHHADH, NUP35, PTGES3, ARHGAP25, HS2ST1, CALCB, AVEN, TUBB6, RASSF2, CD81, SECISBP2L, SLC24A5, NCS1, LGALS3, TMEM123, LDHAL6B, IVNS1ABP, JPH1, NFASC, CMC1, FGL1,
HTR7, HDDC2, ALOX5, AK3, BIN1, KLF7, PHACTR2, SNX27, MTHFD1L, POLR2M, GALC, GALNT3, IGFBP3, BCAT1, TRIM9, CEP41, LYZL6, PSMD6, CD164, RPE, PRKN, LRRC17, RAB8A, DNAAF5, FIGN,
GPR149, TFPI2, MIR124-2, PTGS1, AKT3, TJP1, EHMT1, CASP3, PRKCH, RND3, AKAP6, IDO1, ANKRD40, OLIG3, LYZL1, PLA2G3, GRK5, BMPER, EEF1D, CETN3, CCDC112, CKAP2, SPIN2A, TMEM114, ITGA8,
CFAP36, ACSL1, CTBP2, FZD8, MYLK, ETS1, NUBP1, IER5, KANK1, ATL1, KBTBD8, HAPLN1, BTD, IHH, BHMT, SLC31A1, LNX1, AFDN, MAPT, SLITRK6, TSLIG3A, AQP11, ATG10, GEMIN6, NEGR1,
PCYT1B, FBXW11, JAM2, SUFU, LNPK, CADM1, SNTG2, CA1, NIT2, DCP1A, MAPK1, AGO1, PTGFRN, TIMM17A, PCDH17, THY1, SMARCAL1, HEXA, IL1RAP, STIM2, SNAPC3, PI4KB, ADGRB3, KIF16B, AGXT2,
LIN28A, EXOC4, DDX20, DSTN, SEC13, PHF14, PTH2R, AGR3, SLC25A51, DHX35, GORAB, TENM2, CCN2, CPEB4, STK32A, PPP2R2A, SNX18, DAPL1, LINGO1, TRIM27, MIR761, KLF12, PDE6A, GRM7, PRRG4,
GPCPD1, SHISA2, ACTL7B, CCNL1, SLC9C1, BMPR2, DSCAML1, EXT1, ASB8, GABRA4, PRKCE, PCGF5, TARS1, C1D, SAMD5, IRAK4, GMDS, DPPA3, GABARAPL1, CDH13, ADAM7, LAYN, CDKN2B, MLLT10, DYNLT2,
NFYC, PABIR1, PPP3R1, SLC5A8, SLC17A6, FOXO3, DLX5, TRPM3, RFX3, SPPL2B, TGFBR3, CAPN5, NR3C1, GALNT5, NPPA, DDX1, MOB2, MIR22, DAPK1, APAF1, SLC26A7, ADAM19, SERINC3, ELOC, HHIP,
MTAP, BEND5, LMO4, SLC6A6, SRD5A1, ANKMY2, FOXB1, P2RX7, GCNT1, TRIM29, IL12A, DHX36, LGALS9, LGMN, MEIS2, SLC24A1, HES7, TNRC6B, EIF4G3, BMP4, IKZF2, NUS1, FAM107B, SYN2, MASP1,
EPN2, HIVEP3, MBP, AATF, CCDC68, ISL1, NPFFR2, ACVR1, NEUROD1, RBKS, GBE1, NPM2, KCNRG, PAQR5, PAQR3, LGALSL, MMP16, TMEM87B, ASB5, MIR205, ACOD1, JAKMIP3, LRRTM4, PCCB, SOX2,
SLC25A4, AMBRA1, RASSF3, SMARCE1, DPF3, MIR3591, TRIL, ADORA2B, EFCAB10, ARHGEF28, SLC2A2, SOX13, MUC15, FBXO11, LRRC8C, HSPA8, KCNJ15, BET1, ARF6, PTER, DNAJB9, CD79B, MAPK8IP3, PDZD2, TRIM2,
CTH, CREB1, EHD4, ARHGAP15, STX11, IGSF3, KEL, MAPK1IP1L, SST, PRKCA, NUAK2, CHAC1, SPESP1, PODXL, RGCC, NME7, SLC35F1, PMAIP1, ARRDC4, PLXDC2, TRPC4AP, PDCD6IP, FABP6, NEU4, FAF1,
CDH10, CNKSR3, P2RX4, EIF1B, ABHD17B, CSRP3, FAM3C, RTKN2, DARS1, GRB14, FTMT, HS6ST2, GAB1, TRIM24, PDE1A, CREB3L2, RS1, SPATA4, HSD17B3, HTR2B, DYNLRB2, AP1AR, CABLES1, PHC3, RYBP,
SEMA5B, ID2, MYO1D, LCA5, PPWD1, ICA1, SNX2, MICU3, CASK, DIP2C, CSMD1, TNS1, PPFIBP1, ANGPTL2, MCCC2, MIR32, LRRC32, CHRD, GPR88, MYL2, FXN, EMP1, DMRT2, ARHGAP21, ABCA13,
GUCA2B, SRPK2, TRPC7, PERP, TMEFF2, FUT9, COL5A2, ATP2B1, SIAH2, PTPRO, TMED10, NCKAP1, RAB4A, FANCL, TRAK1, PON2, IL6ST, TPRA1, PLEKHG1, ANKRD44, LRRC49, MOB1B, DIXDC1, TNFRSF19, NF1,
LPAR6, SUCNR1, STOX2, RBP2, TMEM229A, BCL2L13, ADARB2, TMPRSS15, MEI4, BICD1, LIPC, CTXN3, NDST4, TRPM1, MIOS, PPARGC1A, MARF1, ELFN1, OCIAD1, LY6G6F, EXOC1, CPNE4, MOCS2, MOAP1, SERPIND1,
ABHD12, EPHA4, MAPK3, H6PD, MTF2, KPNA4, EIF1AX, KCTD16, INPP5F, JRKL, FUT8, FEM1B, GOLGA4, MIR708, ARL6IP5, TAF13, NBN, ST7, AGO4, RAB7B, DNAI2, KCNK9, TMEM18, HPCAL1, MED4,
RDH8, CD200, TCF12, STXBP3, ROBO2, ATP9B, TAB2, GADD45G, KCNT2, PRLHR, RPS6KC1, CCNY, KCNN2, CHP2, JMJD1C, KCNJ3, LRRC8D, ASGR1, SPATA2, MIRLET7I, MSRB2, SH3GLB1, EGR3, STRN, CREM,
PAWR, RBPJ, FAT3, CUL3, DCC, ORC5, LPL, KIDINS220, ADAM17, PLPP4, E2F3, LSAMP, CASP12, HELLS, DRC8, CACNA1D, SLC16A7, LASP1, AMT, AGPS, QTMAN, ITPRID2, CCDC82, CLVS1, DMAP1,
COL3A1, CHRM3, NOD1, SSX2IP, PLD1, ADGRL3, PMP2, SH2B2, HTR1A, NUDT12, TCEA1, ACADS, SLC37A1, NRSN1, LIMCH1, DDHD1, BTG1, KCNE4, GRHPR, PEX14, FRMD4A, ARPP21, ATP6V1H, CCDC7, RAPGEF5,
PTPRN2, BAALC, EXOC6B, COQ10B, NPM1, KIF5B, EIF3I, HAS2, BTG3, SLITRK5, PTBP2, TBC1D7, SLC7A14, SHISA3, HNRNPK, PIGK, ACTL6A, SPTLC2, PDE3A, MGAT5, SYT1, GSN, GK2, TRPC6, SMOC2,
GSAP, DCLK2, SOS2, POU3F3, IL1B, ITGA4, FAT4, ST6GALNAC3, MYT1, SEMA3A, EIF3F, EFR3A, G2E3, SEMA4C, SOX6, GFRA1, ACTR3B, STON2, FAH, EFL1, EPS15, FYRD1, RELL1, TRAF3IP2, CFL2,
ANK3, STMN1, SEZ6L, GPR158, PLCXD2, NRF1, SLC45A1, RRN3, NRCAM, ARHGAP26, CDK5RAP2, LRRC4C, PPP2R3C, KCNH8, METTL13, PRKAB2, TPCN1, RPL35, RPP40, TDO2, GLRB, OXA1L, MIR511, CAPN13, CFDP1,
TENT4B, OLFM4, NCOA1, GABPA, FASTKD2, MAP1B, PACSIN2, DNAJC15, NUDT3, FGF1, STX8, MICAL2, AKNA, LIN7A, ABT1, IPCEF1, NCAM1, NALCN, CRNKL1, SHQ1, GFRA4, KHDRBS2, RAB11A, NPEPPS, TMTC2,
CNDP1, ADAMTS1, TRAK2, CLVS2, LNPEP, ATRN, KLF4, CARMIL1, GALNT7, LIPA, FGF12, OBI1, GABRA2, TRHDE, ACBD7, ABCB4, GAB2, ANKRD50, GTF3C6, RARS1, MCFD2, ADRA1B, ABCD2, SCGN, PARD3B,
FBXO3, RASA1, SORBS3, PPP2R2C, CYP1A1, ASCL1, RIOK2, MKLN1, FGA, ABCA1, SEMA3E, MAPK6, SLITRK3, RRAS2, SESN3, HTR2A, BMAL1, HORMAD2, CHD2, FNDC3A, PFKP, ME2, TNFSF15, GNAZ, MYO1E,
NFKBIA, IKBKE, AGR2, CSNK1G3, DUSP19, FOXN3, GPATCH2, COMMD8, CGA, AFF3, TMCC3, TGIF1, SSH2, FARS2, TRUB2, NIPAL2, SEPTIN9, DHX30, SMCR8, MAGI1, HUS1, MIR802, CLDN14, DAB1, AKAP1,
SLC30A4, RNF38, NT5DC3, DMRT1, RUMY1, NHLRC2, GPX5, NAP1L5, RAB2A, CHMP6, FKBP9, PRKAA2, PKIG, NR5A1, IPO9, RAB18, PPP2R3A, NTM, KRTAP7-1, LMBR1, KLF6, CLINT1, GPR151, ST3GAL6, TNRC6A,
SH2B3, RNF139, FRS3, DPYD, ABI1, ARHGEF2, LRRFIP2, ELAVL2, CHAC2, SELENOI, COL8A1, SLCO4C1, RAB8B, MAN1A1, PARD3, KCNS2, REPS1, TMEM163, NOL4, TBL1XR1, SDK2, CSGALNACT1, COL9A1, CDV3, LRRN1,
DPYSL2, AKAP7, B4GALT1, SLMAP, DPP6, FAM178B, TOX, DLG1, MIR3120, SNX19, LRRC1, SLC22A23, CCP110, KLHL20, ARHGAP5, PALMD, SPSB1, CP, TAX1BP1, CAV1, ATG7, ROBO1, NUMBL, SNAPC1, MEIG1,
RBM25, MIR128-1, MIR592, ATG14, MAB21L1, B9D1, TTC29, LIMD1, PPP2R5A, ARHGAP22, SNTG1, COP1, CCDC89, RABGAP1L, MTERF3, LHFPL2, GTF2B, ICE2, MSTN, RAMP3, TSPAN12, SRGAP2, SYT2, ARHGAP18, PHLDA1,
PSME3IP1, KRT18, ASAH1, RAD23B, NPHP3, RUNX1, GUCY1B2, PLK4, NSMCE2, RBM46, RPS3A, PLSCR4, IRX3, TNFSF13B, FIBIN, BACH1, LRRN3, MYOT, LRRTM2, TPD52L1, CCSER1, IFT74, JKAMP, TSG101, PELI2,
CDC42SE2, ANKRD1, NTRK3, TMPRSS5, MIS18BP1, ATP1B3, BMP2, MAPRE1, NAA38, AHSA2P, CNOT6L, CHCHD3, BPGM, TMEM53, MIR568, LMNA, DLEU7, MSR1, DIMT1, ARHGAP39, TGFA, SELENOF, FA2H, PTPN9, CTNND1,
MB21D2, RAB3GAP2, NFIA, HIPK3, BDH2, PPP1R8, PIK3C2G, MYLIP, TEKT3, NELL2, MYL1, ST8SIA4, EVA1A, SOX11, NR4A2, CD83, ABCC4, HIPK2, PKN1, AGXT, EXTL3, CARD6, OGFRL1, PABPC1, CCDC28A,
GALNT10, MIR99A, E2F6, COX6C, PGM2, RAB11FIP2, SENP6, SYK, NRG2, CHST11, KCNK1, SREK1, PCDH9, BCL11A, FHDC1, ADSL, TIMM8A, NAPEPLD, SERINC5, AP1B1, PRNP, LRRC40, PDCD4, HPS3, PRSS23,
TMEM126B, KLHL24, MPHOSPH9, TCERG1L, SLC9D1, ARL6IP6, HIRA, FGFR2, MBD2, GNG13, SPECC1, CACNG5, SLC24A2, DOCK9, GINS4, MBNL1, SCARA5, NSUN7, H2BC13, MAP2K4, APC, NKX6-2, MBNL2, PSMG4, SCAF8,
GPR87, MAP2K6, SMOX, GNB2, SCLT1, AEBP2, CDH11, TANC2, SAXO6, MGST2, NTNG1, PIPOX, SFTPD, DNM3, ANKH, HTR1B, DYNC2H1, LAMC1, PLEKHF2, GOLIM4, RAMP1, LRRC55, LRRK1, STAM, NARS2,
BASP1, PHTF1, RANBP6, CLCN3, LBP, ATF1, SERPINB1, MXD1, MIR140, THSD7A, NOCT, ETV1, MGAT4C, CACYBP, MCC, EMX2, RAP2B, NSFL1C, FBN2, PPP1R14C, MFSD6, PKN2, TBC1D31, RAPGEF6, FAR1,
PLCL1, CSNK1A1, MYOCD, CPPED1, CDKN1A, NOX3, MOGAT1, GSDMC, EEA1, CDYL, MTUS1, STAT3, GASK1B, COG1, LRRTM1, SULF2, OSBP2, C1GALT1, MTNR1B, MRPL3, STAM2, TNNI1, SLITRK1, BTC, ANGPT2,
CDCA7L, ERC2, PDK4, ARHGAP28, EPHB1, LRRC4, PLXNA2, LGR4, CCL28, SERPINC1, OSR1, TSPYL4, RUNX1T1, CEP78, STRADB, PLAGL1, CTNNA1, SLC5A11, CCND2, CDK20, RGR, IL33, TMEM182, SOAT1, TFEC,
PPP1R2, ADAM23, SND1, DIO2, ITGA1, GRIA3, SCYL3, MECOM, STARD3NL, SQLE, MORC1, LYPD1, BRINP1, CREB5, GNAQ, SKA3, CDC7, TRIM37, NXPH1, ARSB, HSF2, IL1RAPL2, PTEN, KDM4C, CCNH,
SERP2, GRIP1, SPRED1, CUBN, FLRT2, NCOA2, CDC40, CITED2, PRIM2, NECAB1, POMC, GRXCR2, GPD2, GEMIN8, SLC7A2, CMTR2, TNR, GDF9, HNRNPD, NCKIPSD, FGGY, AQP8, RSBN1, CDC42BPA, TOX3,
KIRREL3, BACE1, GIMAP5, NUDT2, TRMT5, TMEM144, SIPA1L2, TECTA, APOBEC4, RPS4Y2, ASZ1, PRG4, CORO1C, PIK3C3, SYN3, KIF1B, PLB1, P3H2, ARHGEF3, SLC5A3, PCSK9, TMEM17, MIR21, MPZL1, CSPG5,
ALKBH3, MAB21L2, CLSTN2, LHFPL6, HDAC2, EPDR1, TDRD3, SPG7, SALL1, STX2, TUBGCP5, GPR137B, GSTA5, CNR1, PPP1R17, SNX24, GJA1, EIF4G2, CLDN5, KCNA3, MED27, CSRP1, BCL2L11, DENND1A, SEC23A,
BIRC2, LANCL1, FOXP1, TCF4, EPB41L1, SEL1L, FGF20, ODC1, FOXQ1, SLIT3, CALU, MIR23B, PRPF40A, GPR21, PLPP1, CYB5D2, HSBP1, FURIN, PDGFA, HEMK2, DRC9, PCNX1, CAT, RRS1, RIT1,
TRIM72, ASF1A, PKDCC, NAV3, MAP4K5, DLX2, DLX1, PPP2R1B, TSC22D2, THSD7B, PEBP1, RNF32, EMID1, ITFG1, ADO, AHI1, SERPINE2, NACC1, HUS1B, RBFOX1, TSPAN2, HDGFL1, CNTN5, KLF5, TNIK,
KDM8, SEPTIN11, LRRC66, SPATA19, EPHA7, PLK1, CELF1, LRRC8B, DNAJB4, CYP1B1, TTC12, QRFP, SLC49A4, MACROH2A2, RPL32, MIR346, OTULINL, CRYZ, TRDN, CHST9, FAM53B, SMYD3, ARL4A, PRORSD1P, RAB12,
MBOAT2, PRAG1, OXR1, CTDSPL2, LMBRD1, MICAL3, RALY, GHR, AP3M1, LRP1B, CD180, RIC8B, PIGM, MYO7A, KLF13, EPB41L3, PSAT1, SACM1L, MFAP5, RNF141, SNTB1, NCK2, NPY2R, FAM89A, PCTP,
TP63, H2AC14, PPP3CA, PTPRQ, ERCC3, MCTP2, SLC14A2, FNTA, NEDD4L, VCF1, ARHGAP20, HIBADH, PLS1, CTNNA2, MANBA, STK35, HSPBP1, TENT5A, HCAR2, MAP2, LARGE2, IFT43, PAK3, TDRD5, ASAH2,
MPDZ, TMEM86A, COXFA4, CD28, SNRPB, RASAL2, SGK1, DOCK1, EPB41L4A, PIWIL2, LEMD3, NLN, EPHA5, ATP6V1G1, RGS9, TRPM8, DGKI, PPIB, PCDHGC5, SYT4, IL33R, ERC1, SDHAF3, BRINP2, DPYS,
DUSP26, RIN2, TIMP3, FAM181B, DCAF5, PTPRA, SCN3A, KITLG, ST18, PSAP, LIPI, ENPP6, PTPRM, NR2F1, MYBPC3, TTC39A, SLC32A1, IGFBP7, CDK19, MIR138-1, PRRX1, GDAP2, TLE3, GNA12, OPRD1,
DENND2B, ATE1, EMB, MED28, PTK2, DCBLD2, NDUFS5, ADAMTS5, ACAP2, DUSP6, TGFB2, SPSB4, CTTNBP2, HACE1, EML1, MARCHF5, PDE4B, BTRC, RTCA, EID1, TG, PPA2, DBX1, BCAS3, NAP1L4,
OGFOD1, PCSK6, MAP7, NPVF, PPP6C, RHOBTB1, RNASE2, METAP1, H1-9P, C1QTNF7, LYVE1, RRAGA, CRIP1, PAPSS2, IL22RA1, HACD4, MSC, PTN, MRPL45, EYA2, DLG2, POT1, TNNI3K, BCL6, DERL1,
SH2D4B, ACTR6, AZIN1, RAB32, GPHB5, TPD52, CYB561, POSTN, RBM22, TLR4, TRPC3, SH3KBP1, POLL, FOXO1, BICC1, PADI6, STIM1, TTBK2, DCX, MDGA2, PARM1, PHTF2, SLC44A1, TIAM1, KCNH5,
PID1, PRKACB, ARL8B, IMPG1, BCLAF1, FAT1, PABPC4L, MOB3B, CNTN3, TRA2B, CD5L, A1BG, RASGRP3, CNTLN, FCHSD2, BAG3, POLK, TMC1, NUBPL, RAD51D, CNP, EHF, NES, DPY19L1, CHSY1,
PPTC7, GRIK2, ARID3B, PCDH7, NETO1, CEP97, COA4, CADM2, BBS10, TMEM196, PIGU, CLDN18, PRPF18, FBXO30, TRIM45, PPID, IGF1R, NUP155, ACTG1, LPAR4, STMN4, FHIT, ARID1A, RANBP17, MOBP,
KATNAL1, AGMO, PSME4, PLPP3, EZR, ATF7, CALHM6, HMOX1, INPP4A, NRBP2, RNPC3, PMP22, ORC4, NKX6-1, TFAP2A, GPAM, MCOLN3, COL5A3, POU2F1, CXADR, SCIN, NENF, SNTB2, KCNA4, RPS15A,
HYCC1, BEND6, PROK2, HNRNPA2B1, GOLT1A, CRHR2, SNTA1, GRAP, STK40, P2RX2, PCSK1, MAPKAP1, PDK1, PNOC, PIK3CD, STXBP6, LARP4B, CD96, TRDMT1, LRCH1, MAP3K4, NREP, DDR1, IL21, ARGLU1,
MMD, SQOR, TMEM100, SEMA3D, FBXL17, HNRNPH1, TAFA4, GALNT16, DMD, DYNC1I1, AGTR1, PDE1C, TSPAN3, PLPPR4, PPP1R3C, FREM1, AP3B1, MCM6, LRRC57, CERS3, DCLK1, TMEM97, PREX2, HAND2, CST3,
PABPC3, EPHA3, ETV3, MAP2K3, TMEM135, FGFRL1, CSNK1D, GAS7, CACNG1, COMMD6, FLCN, ACVR2A, MET, LAP3, TM4SF20, AMPD3, SUB1, ASB14, HOOK3, ARHGAP24, NR5A2, CYB5R2, ATP6V0A4, NNMT, MUSK,
NDUFS4, TPO, SEPTIN7, GNE, MTMR2, PPP1R12A, ARHGEF12, CDH8, PPP1R9A, PGAP1, SFXN1, SORCS1, ACADL, BCL2, ADD3, BCL2L1, SCFD1, HIBCH, NLGN1, NDUFA10, DLD, MIR9-2, SLC39A11, G0S2, LZIC,
P2RY12, CPE, BLMH, RBP7, LMX1A, PTCD2, MYCN, EDNRB, LAMC2, ADGRE5, SPAG16, PLG, RTN1
